# Eptifibatide Action Pathway

Organism: Rattus norvegicus
Source: PathWhiz, Enrichment Map gene sets
Note: members projected from human orthologs

Genes (1):
Itga2b

Identifier: PW000292
